# regulation of autophagy (GO:0010506)

Organism: Drosophila melanogaster
Source: FlyEnrichr library GO Biological Process GeneRIF
Set type: genes linked to the term through PubMed papers that mention both

Genes (14):
192347 Atg16 Atg5 Atg7 Atg9 DCP1 Fer2 foxo Hsp83 MCU mts robo1 sli mTor
